Organism: Arabidopsis thaliana
Source: Gene Ontology annotations
Aspect: biological process
Evidence codes: IMP mutant phenotype

Genes annotated directly (10):
- AT1G67950 (RNA-binding (RRM/RBD/RNP motifs) family protein): acts upstream of or within, IMP PMID:30703564
- BPA1 (binding partner of acd11 1): acts upstream of or within, IMP PMID:30703564
- MKP2 (MAPK phosphatase 2): involved in, IMP PMID:20626661
- FZL (FZO-like protein): acts upstream of or within, IMP PMID:27898102
- RIN4 (RPM1 interacting protein 4): acts upstream of or within, IMP PMID:20159621 | involved in, IMP PMID:11955429
- GILP (GSH-induced LITAF domain protein): acts upstream of or within, IMP PMID:21526181
- AT4G17720 (RNA-binding (RRM/RBD/RNP motifs) family protein): acts upstream of or within, IMP PMID:30703564
- AT1G64460 (phosphatidylinositol 4-kinase gamma-like protein): acts upstream of or within, IMP PMID:32788299
- GRL (transcription activator): involved in, IMP PMID:36797349
- RIN13 (RPM1 interacting protein 13): involved in, IMP PMID:15722472

GO term: negative regulation of plant-type hypersensitive response
Any process that stops, prevents, or reduces the frequency, rate or extent of the hypersensitive response in a plant.
Identifier: GO:0034051
Synonyms: down regulation of plant-type hypersensitive response; down-regulation of plant-type hypersensitive response; downregulation of plant-type hypersensitive response; negative regulation of HR; negative regulation of HR-PCD; negative regulation of plant hypersensitive response
Parent terms: is a regulation of plant-type hypersensitive response; is a negative regulation of programmed cell death; is a negative regulation of innate immune response
Regulates: negatively regulates plant-type hypersensitive response
